ARID5B (AT-rich interaction domain 5B)
Homo sapiens, ChEA3 tissue library, brain

Content: genes co-expressed with the factor in samples of this tissue

Co-expressed genes (300):
ZNF502, RANP5, ZNF441, ZNF189, RP13-488H8.1, PHACTR2, LPP, ZNF641, CAPZA1, IL33, NDFIP1P1, CTB-88F18.2, RP11-18O15.1, BCAS2P3, CTB-60B18.6, CGB3, ENAH, MARCHF7, CTB-60B18.10, RP11-193F5.4, ZKSCAN5, GLIS3, NRK, PALLD, DUSP6,
ATF7IP, CGB1, OR10AC1, TRIM80P, RP11-553D4.2, TP53INP1, SRSF6, CDH6, MALT1, TAGLN2P1, LPCAT2, RP11-831F12.4, LHB, RP11-193H5.2, HIF1A, SETP16, GPR83, RP11-111F5.6, RHOJ, CTB-20D2.1, ARF6, IFNWP2, MAP1B, NHSL1, SLF2,
SUMO2P16, CDK6, BCAT1, ATL3, NUDT4, HSPE1P6, RP11-348M3.2, EXOGP1, C6orf62, AVPR1B, PKD1L3, ZFX, TAF13, TTC3P1, RPL7P46, TOR1AIP1, ADGRG4, BANF2, ANXA2P2, TBC1D28, RNF217, DDX60L, RBBP6, USP37, CBLC,
CALD1, POTEC, SPA17, SDCBPP1, RPL9P3, PAFAH1B2, ERCC6L, ARHGAP18, DCP2, SPDYE4, ZCCHC9, CAMK2D, TMEM33, DAB2, COG6, CCL2, INTS6P1, RP11-153M7.3, TMTC3, C1GALT1P2, SSR1, RP11-697E2.6, APOOL, DYNC2H1, TTLL13,
CA12, CRHBP, MCOLN3, PIGW, USP53, SORBS2, C1orf56, FNDC3B, RINT1, RP11-255H23.2, GRPR, KRT18P16, RBPJ, PGM3, ANKRD13C, LYPD6, AC006539.3, CTTN, LCTL, MTATP6P13, SLC30A7, LINC02898, DDAH1, POC1B, NF2,
ADNP, LONP2, SMCO1, TTC17, NEDD1, TIGD1, SRPRB, ZKSCAN7, EGF, AMD1P1, RP11-810O3.2, CALM2, EPS8, RP3-382I10.7, SMC5, SLC35F1, DELEC1, CD96, SNRPGP10, NUTF2, VMP1, UST, SPRY2, SYNJ2BP, CRH,
ZSCAN22, SPDYE21, SPRY1, EFHC1, OFD1P2Y, TPMTP2, ZNF23, OPN1SW, DBIL5P, DOCK5, BNC2, CHP1, RP11-474D14.2, RP11-95J11.1, MORF4L1, RAB11A, STK38L, SEPTIN7P7, LCLAT1, ANXA2, MAPK1IP1L, TBC1D23, PDE4DIPP4, GHC-210E9.2, GPR87,
ACTA2, TXLNA, ETV5, DNTTIP2, XG, DCDC2, PTGES3L, HTN1, PIP5K1B, PTEN, KRR1, COX15, C14orf119, TM4SF18, NDUFV2P1, HLA-DRB6, CCND2, ATP4B, ZNF426, SLC35F2, MCFD2P1, SPMIP11, BBOX1, RP11-33B1.1, FYTTD1,
ADH4, TP53BP1, SEL1L3, RNF152, GRSF1, PMP22, AP004289.2, CACUL1, GLIPR1, MOB1A, RIN2, ATG5, NUTM2G, MRPS21P8, PPP1CB, TMEM230, SNX5, ZDHHC15, SPDYE2, PARP15, FCGR2B, FAM114A1, SAR1A, CNGB3, RASSF3,
DDHD1, CCDC184, RP11-1084A12.1, TCEANC2, NUCB2, CNOT9, LDHAL6CP, RP11-484L7.2, SYT14, WTAP, HTRA4, MMRN2, ZNF286A, SDCBP, THAP12, KIR3DX1, SMARCAL1, RC3H2, TSC22D2, DKK2, NGF, SERINC5, SLC25A3P2, LIMS3, PRDM1,
KRT8P41, RP11-567O18.1, B3GALT1, DFFA, GPX8, MAP4K3, RP1-76C18.1, UEVLD, CFAP69, ADAM19, AC012513.4, OCIAD2, ZC3HAV1, PAPSS1, MAF, ZNF670-ZNF695, MCTP2, CDC42BPA, RP11-113D6.10, ZNF264, EFCAB3, FAM185A, SRSF3, VAX1, SRGAP2B,
PLOD2, SEC31A, RP4-635E18.9, THOC2, SNTB2, TECRL, WDR12, GADL1, CCDC80, CPNE8, TPD52L1, RNF17, AK4P1, CDO1, SLC30A4, ERVMER34-1, ZNF451, RAP2B, LMO7DN, ZNF736P9Y, SRGAP2C, SLFN12L, DNAJC3, NDUFB4P11, TBC1D31
